mechanosensitive monoatomic ion channel activity
Homo sapiens, Harmonizome dataset GO Molecular Function Annotations 2023

Catalysis of the transmembrane transfer of an ion by a channel that opens in response to a mechanical stress. (Gene Ontology, GO_0008381)

Link: http://amigo.geneontology.org/amigo/term/GO:0008381
Set type: molecular function
Association: gene-molecular function associations from curated gene annotations
Measurement: association by literature curation

Genes (12):
TMEM63B TMC8 TMC4 TMC3 TMC6 TMEM63A TMC5 TMC1 PIEZO2 TMC2 TMC7 PIEZO1
